Relations of Homo sapiens TMEM214 in MSigDB transcription factor motif sets, through Pathway Commons

TMEM214 has its expression controlled by LEF1.